Organism: Homo sapiens
Source: Enrichr library Enrichr Submissions TF-Gene Coocurrence
Set type: genes that most often occur with a transcription factor in gene lists submitted by users
Resource: http://amp.pharm.mssm.edu/Enrichr

Genes (299):
GDF15, DUSP6, SORL1, THBD, PLPP3, ZFP36L1, SERPING1, ITM2A, ALOX5AP, IER3, PIK3R1, ADM, LDHA, POSTN, PRNP, BHLHE40, NT5E, MEF2C, TINAGL1, DUSP5, COL3A1, LIMCH1, ALDH1A1, LGALS1, TNC,
PARM1, CRIP1, NIBAN1, RHOB, TIMP1, FOSB, SOCS2, CELSR1, CITED2, CEBPB, NUPR1, FGFR1, EZR, MT2A, POLR2D, ATP1B1, EFEMP1, CD9, CAPG, GPNMB, PPP1R3C, PRDM1, G0S2, CPE, MGLL,
TIMP3, SRGN, LPL, FHL1, FADS1, SAT1, JUNB, SPP1, BCL6, HOOK1, RETREG1, CST3, TGFBR3, EMP1, CTSH, SOCS3, ITGB2, RGS1, LAPTM5, PLK2, HTRA1, DDR2, S100A8, ITM2C, ITGA6,
CFH, IFITM3, ID2, MRPS12, SERPINB8, HSPB1, S100A4, PTGS2, CXCL14, PXDN, KLF2, B2M, SMIM29, AHNAK, SOAT2, CXCR4, CLU, CD44, ATF3, AURKB, JUN, PRG2, ANK1, HSPB8, CD14,
PAEP, KLF9, ID1, PCDHB16, TCF4, BIRC3, S100A9, ANXA2, FHL2, PLA2G7, MYC, NRP1, SLC1A3, KCTD12, LGALS3, F2R, CRYAB, IL33, LY6E, SGK1, VSIG2, LRIG1, AQP1, LGALS3BP, GASK1B,
MRTFA, IGFBP4, LOXL2, VCAM1, MAF, BTG2, VEGFA, EGR1, TUBA4A, IGFBP5, EGR2, SELENOP, TUBA1A, SPARCL1, TSC22D3, IGFBP6, KLF6, PRSS23, GADD45G, NR4A1, TGFBI, IFITM1, FTH1, TENT5C, TUBB2A,
ANXA1, ALCAM, TAGLN, DDIT4, ZFP36L2, SDC4, TM4SF1, LPAR1, LCP1, CCL5, EPAS1, ID3, GADD45B, SERPINF1, VCAN, LUM, ANXA3, FGL2, C3, ERRFI1, CKB, DKK3, TXNIP, CAMK2N1, FBXO32,
TGM2, PROM1, IGFBP7, FOS, CSTB, RORA, F3, NDRG1, IGFBP2, APOE, HMOX1, ENPP2, CTDSP2, CCND2, S1PR1, TNS1, MAFB, CADM1, RGS2, DUSP1, CXCL10, FABP5, BTG1, KLF4, THBS1,
MLF2, IRF1, DBI, GSN, ADGRG1, GJA1, PMP22, PTP4A3, CAVIN2, GLUL, VIM, COL1A2, GLRX, MGP, MEST, ZBTB16, ANXA5, PSAT1, TSPAN13, HBEGF, CTSB, CPA4, GZMA, RGS16, FN1,
SPARC, CD74, CLIC3, DLC1, ADAMTS1, GPX3, IFIT3, CSRP1, GBP2, HPGD, HECA, IGFBP3, ARL4C, CCN2, GNG11, ZFP36, HOOK2, NR4A2, CA2, CTSS, MGST1, ISG20, TNFSF10, ABCA1, PDK4,
SERPINE2, TPPP3, BASP1, EMP3, CEBPD, COL1A1, PHLDA1, PTGDS, SLPI, INHBA, TSC22D1, DPYSL2, NCOA3, UPP1, AKAP12, CCL2, TYROBP, FANCA, SULF2, NREP, CCN1, HES1, RAMP1, LCN2, IFIT1,
S100A10, NFKBIA, DCN, ABLIM1, NCALD, SERPINE1, CCND1, RSAD2, IFITM2, CDKN1A, ACTA2, PERP, CD36, PLAC8, H1-2, RGCC, ARHGDIB, NDRG2, S100A6, CAV1, CYP1B1, DPP4, CTSC, CXCL12

Gene list: HOPX
